Organism: Homo sapiens
Source: ChEA3, GTEx co-expression library
Content: the 300 genes whose expression follows the factor's most closely across GTEx samples

Co-expressed genes (300):
IFRD2, DPH2, DNAJA3, ATG4A, PLIN5, SLC35B1, POLDIP2, SAR1B, MRPL2, MRPS18B, MRPL38, OXSM, SLC25A20, TMEM161A, SFXN4, RPP25L, TMEM150A, ZC3HC1, PGM1, WDR77, TACO1, TRPT1, PAM16, MRPS18A, SLC29A2,
ESRRA, FXN, ENDOG, RNFT1-DT, RPUSD4, EMC6, YIF1A, MMAA, DPP9, SYPL2, ACADS, TADA2B, GAMT, CLUH, ADSL, TMED1, PCBD2, RORC, COQ8A, ATAD3A, RPRD1B, TFB2M, TCEA3, COQ5, FASTKD4,
GUCD1, SPRYD4, AIMP2, DERL1, PHYH, SAMM50, RNF123, IP6K3, RAPSN, FGGY, ARAF, MACROD1, EIF2B3, MDH2, GMPPA, USO1, ZNF672, MRPS16, CLPP, PABPC4, ACAT1, COX10, TMEM186, STBD1, NARS2,
RWDD2B, QRSL1, TTI1, MRPL14, CTDNEP1, GNPAT, HADHA, MRM3, PRADC1, TMEM201, HAX1, TAF12-DT, ECHDC3, PUS3, MRPL58, ENO3, TMEM233, NPLOC4, CHRNB1, MIX23, GLRX, MRLN, KCNJ11, ALG3, ZBTB42,
SLC22A5, NDUFV2, SMTNL2, TRIM54, OXA1L, TAF6L, ADRM1, DNAJB9, SLC37A4, MRPS7, MKNK2, MRPL46, NDUFB11, LINGO4, SPR, DAP3, OBSCN, JSRP1, HDHD5, METTL1, PFKFB1, TNNT1, PGAM5, ISOC2, SLC35A4,
TMEM11, HJV, MRPS5, ECI1, EIF3J, ADSS1, RAD23A, ALPK3, B4GALT7, MRPL12, MRPS24, LRRC47, EYA4, IDH2, POLR3E, MAIP1, PYGM, MRPL40, FASTKD5, TXNDC11, MRPL37, PROB1, MRPL24, PSMA7, MYO18B,
CIAO2A, MRPS2, UTP11, ECI2, MTERF3, TMEM52, PRKAG3, TRDN, PTCD1, ANKRD23, SPPL2A, SYVN1, CKM, HEXIM2, ETFA, MRPS17, TUFM, TPM3, OSBPL11, MLX, FLII, PSMA3, MYOD1, APEH, RPAP1,
GYS1, ZC2HC1A, RPP14, MCEE, FUNDC2, SMIM26, LINC01996, TMUB1, RPL3L, TIMM44, ASB2, C19orf47, FHL3, TEAD4, TMEM143, GATD3, NDUFV3, TPRKB, STAC3, MIR3936HG, NMNAT1, CPT2, MYOZ1, SDHB, DCAF6,
PCNT, MRPS15, EIF4EBP3, MRPS12, SIRT4, TMED5, DUSP13B, TBX15, CDNF, ECH1, TRAP1, MTG2, CACNG1, SLC16A10, BCKDK, TRIM72, MRPL15, ASB12, THTPA, PSMD8, E2F6, MTIF2, MTLN, DNASE1L1, ZNF787,
DECR2, ZXDC, PPID, RP9, FTCDNL1, MRPS22, MALSU1, USP13, PERM1, SRPRB, DHODH, MAPK12, PMPCA, FASTK, SLC7A2, MYPN, ANKRD39, PSMC4, REXO4, SLC5A6, LBX1, GCFC2, DNAJC16, MTRF1, PTPRA,
PSMD3, FEM1A, NUDT19, REPIN1, MRPS9, TUT1, CAMSAP2, PRKAR2A, RTN4IP1, SPIN1, MYOM3, FBXO10, SIX4, NDUFS2, PLEKHF1, ITIH6, CHRNA10, PTP4A1, IDI2, NUDT13, GTF3A, MRPS31, KLHL30, LARP4, RYR1,
AP5S1, PDCD2L, SCAMP3, CHMP6, KEAP1, HEATR3, RRP12, RNF31, LYSET, MAFA, MYL1, BEST3, JPH1, SCYL1, CHCHD3, PSMD13, ZNF579, BLTP3A, TNNI2, PHKA1, RSAD1, PHKG1, UBE2D4, SCN4A, VCP

Transcription factor: PREB (prolactin regulatory element binding)
